GO term: steroid hormone biosynthetic process
Species: Danio rerio
Database: Gene Ontology annotations
Description: The chemical reactions and pathways resulting in the formation of any steroid hormone, naturally occurring substances secreted by specialized cells that affects the metabolism or behavior of other cells possessing functional receptors for the hormone.
Identifier: GO:0120178
Parent terms: is a steroid biosynthetic process
Child terms with annotated genes: C21-steroid hormone biosynthetic process (1); androgen biosynthetic process (2); estrogen biosynthetic process (5); glucocorticoid biosynthetic process (4)
Aspect: biological process
Evidence codes: IMP mutant phenotype

Genes annotated directly (1):
- cyp21a2 (cytochrome P450 family 21 subfamily A member 2): acts upstream of or within, IMP PMID:40789160

Further genes annotated to more specific terms (10):
- cyp11a1.2 (cytochrome P450 family 11 subfamily A member 1, tandem duplicate 2)
- fdx1b (ferredoxin 1b)
- hsd17b1 (hydroxysteroid 17-beta dehydrogenase 1)
- hsd17b12a (hydroxysteroid 17-beta dehydrogenase 12a)
- hsd17b12b (hydroxysteroid 17-beta dehydrogenase 12b)
- hsd17b2 (hydroxysteroid 17-beta dehydrogenase 2)
- rdh8b (retinol dehydrogenase 8b)
- star (steroidogenic acute regulatory protein)
- vip (vasoactive intestinal peptide)
- zmp:0000001048 (zmp:0000001048)
